Organism: Homo sapiens
Source: Harmonizome dataset DISEASES Experimental Gene-Disease Association Evidence Scores
Set type: disease
Association: gene-disease associations by integrating evidence from experimental studies
Measurement: genetic association by data aggregation from genome-wide association and other genetic association studies

Genes (131):
TRIM26, POM121L2, NKAPL, TSPAN18, DPYD, LSM1, NOTCH4, NRGN, HHAT, H2AC12, MPC2, CNNM2, NT5C2, AMPD3, SLC39A10, SDCCAG8, MUSTN1, ITIH4, EHF, HLA-DQA1, CCDC39, PIK3C2A, SLC26A9, CEACAM21, ZNF804A,
SLAMF1, BRD1, NFKB1, TRANK1, MMP16, VRK2, AS3MT, GRIK3, PKNOX2, RPP21, ANKS1B, GPR137B, RELN, PRMT6, DRD2, HUNK, CHST8, PTBP2, IL1A, CTNNA3, ADGRL3, SNX29, PRKCZ, RBM19, ADAMTS6,
CCDC60, MAP3K9, SLCO6A1, TCF4, ZFP90, STT3A, WWOX, LYZL4, PLAA, ITGB1, FXR1, PTGS2, ZNF706, CLC, PTPRG, CLDN1, PTPN21, CALN1, AGBL1, MTAP, CACNA1C, MYO18B, GRID1, PLCB2, ITSN2,
PID1, FEZ1, CXCL12, RERE, PCDH20, RSL24D1, IFT88, CDKN3, METTL15, BMP7, ANXA1, SNX19, ACSM1, PPFIA2, GPC1, RORA, ATXN1, PRRC2A, MAD1L1, CDC42, ROBO2, NPAS3, NEDD1, DRAXIN, MSRA,
MAST4, MXRA5, ARL4AP1, TRAF3, BMAL1, LNX2, HLA-DRB1, ARHGAP31, FBXO11, TNIK, MFAP3, CNTNAP5, SHISA9, AGAP1, KIF26B, SH3RF1, TMTC1, SUCNR1, FMR1NB, HABP2, CIART, CACNA1I, SETBP1, ARAP1, NLRC5,
ANK3, YLPM1, ZFYVE28, MMS22L, SCAND3, EBF2

Gene set: psychotic disorder
A cognitive disorder that involves abnormal thinking and perceptions resulting in a disconnection with reality. (Human Disease Ontology, DOID_2468)
